Organism: Homo sapiens
Source: Probes & Drugs

Targets (7):
- APOBEC3A (apolipoprotein B mRNA editing enzyme catalytic subunit 3A): biochemical pActivity 4.41
- APOBEC3G (apolipoprotein B mRNA editing enzyme catalytic subunit 3G): biochemical pActivity 5.65
- FFP: biochemical pActivity 4.45
- KMT2A (lysine methyltransferase 2A): biochemical pActivity 4.95
- MEN1 (menin 1): biochemical pActivity 4.95
- POLB (DNA polymerase beta): biochemical pActivity 5.0
- REP: biochemical pActivity 7.34

Compound: SSYA10-001
